ATPase binding (GO:0051117)
Caenorhabditis elegans, WormEnrichr library GO Molecular Function AutoRIF Predicted zscore

Set type: genes predicted for the term from their co-expression with genes already linked to it

Genes (200):
ttc-17, npp-9, ifet-1, zfr-1, pqn-87, F13B12.6, tlk-1, scc-2, rrf-3, Y41D4B.4, let-765, npp-8, mask-1, spt-5, pod-1, egg-6, cdk-2, mcd-1, cye-1, dock-11, apr-1, atm-1, npp-6, mrp-4, rict-1,
T24B8.7, taf-6.2, dgk-4, lin-36, mes-4, ect-2, rig-4, ubr-5, sup-17, Y56A3A.16, cip-2A, hrde-1, nefr-1, emb-5, F41H10.3, Y53F4B.9, Y50D7A.8, dna-2, zyg-12, usp-48, nmy-2, sur-2, snrp-200, F33E11.3, ama-1,
gla-3, B0511.12, sinh-1, lat-1, maco-1, mep-1, npp-14, M106.2, Y57A10A.31, srgp-1, par-4, vab-1, top-2, smgl-2, unc-71, plk-1, duo-3, pqn-59, C50F2.2, ubxn-3, nos-1, inpp-4B, rga-4, ptc-1, mtm-3,
lex-1, slmp-1, gex-3, npp-21, sqv-5, zyg-9, citk-2, let-711, npp-12, hcp-1, mcm-2, D1044.6, wago-1, apc-1, prp-8, bltp-2, scc-3, rod-1, rsa-2, attf-3, tbcd-1, mut-7, unc-40, xpo-1, F45F2.10,
K12D12.5, tim-1, wnk-1, Y48G1C.8, npp-3, ppm-1.D, M03C11.3, hira-1, trr-1, smc-6, rbm-26, uba-2, R10E4.11, par-3, duo-1, dog-1, msh-6, smc-4, clk-2, snf-6, crml-1, smc-3, efa-6, him-1, depd-5,
cbd-1, rmh-1, M04F3.5, F31F6.1, F25G6.9, scc-1, icp-1, nos-3, sin-3, T19B4.5, gld-4, phf-10, F54B3.1, snpc-4, isw-1, npp-7, R119.1, met-2, ulp-2, gon-4, F26G1.1, ints-2, sas-1, pup-2, cmtr-1,
arid-1, nemp-1, gsox-1, ssl-1, apc-17, pqn-20, wve-1, wee-1.3, hsr-9, hmp-2, npp-10, C50B6.3, trcs-2, Y77E11A.7, pold-1, sftb-1, glp-1, math-33, orc-1, tsct-2, sumv-1, drp-1, cnk-1, F56C9.10, ztf-20,
mip-2, rcor-1, ints-1, pis-1, pole-1, W04A8.6, athp-1, mel-28, aspm-1, mre-11, lin-5, ced-3, lin-13, sep-1, klp-19, kin-4, F26F2.7, rga-3, tmem-131, mrck-1, F54E12.2, ZK688.5, ani-1, hrpu-1, C32D5.10
